Set: major depressive disorder
Species: Homo sapiens
Database: Harmonizome dataset DISEASES Text-mining Gene-Disease Association Evidence Scores
Description: An endogenous depression that is characterized by an all-encompassing low mood accompanied by low self-esteem, and by loss of interest or pleasure in normally enjoyable activities. (Human Disease Ontology, DOID_1470)
Set type: disease
Association: gene-disease associations from automated text-mining of biomedical literature
Measurement: association by text-mining

Genes (50):
DISC1 PI4K2B ZNF80 RNF123 SLC4A10 ALG9 TSNAX CHRM2 AVPR1B CLPB TOR1A GABRA5 CRHBP MAOA NDEL1 PDE4B HTR2C NKX2-2 SGSH SYNE1 CACNA1C CLOCK SUCLG2 GNAQ CRH
EFS BDNF PPARGC1A PRSS21 DRD4 BPI DRD3 SOX10 P2RX7 POLG CCL11 TPH1 NRG1 FOXP2 FGD1 IDO1 FLNA HTR3A CYP3A4 CCL5 SLC6A4 PRRC2A NOS2 SULT2A1 NPY
